# Zimmermann-Laband syndrome ORPHA:3473

Organism: Homo sapiens
Source: Enrichr library Orphanet Augmented 2021
Set type: genes associated with a disease
Resource: http://www.orphadata.org/

Genes (103):
ACTL6B, ADCYAP1R1, ADGRA1, ADGRB3, AKAP6, AMER2, AMPH, ARPP21, ASTN1, ATP2B3, ATP6V1B2, BAALC, C11orf87, CA10, CACNA1E, CADM3, CAMK2A, CDH20, CHL1, CLASP2, CLVS2, CNR1, CNTN2, CTNNA2, DGKI,
DNM3, DPYSL2, ELAVL3, ELAVL4, FAIM2, GABRB2, GAD2, GAP43, GFAP, GPM6B, GRIA1, GRIA2, GRIA4, GRM1, GRM5, HTR5A, JPH4, KCNA1, KCNA2, KCNC1, KCNH1, KCNJ9, KCNN3, KIF1B, LRRTM3,
LSAMP, LY6H, MAGI2, MAP1A, MMD2, MTURN, NAPB, NCAM1, NCAN, NRXN1, NSG2, NTRK3, OLFM3, OPCML, PHF24, PLP1, PLPPR4, PMP2, PSD2, RAB3C, RBFOX1, RGS8, RIMBP2, RTN1, RUFY3,
SCN2A, SCN3A, SCN3B, SEZ6L, SGIP1, SLC17A6, SLC1A2, SLC6A1, SLITRK1, SNAP25, SNAP91, SORCS3, ST8SIA3, STMN2, STMN4, SYNPR, SYT11, TCEAL5, TCEAL6, TMEM130, TMEM132D, TMEM151B, TMEM196, TMOD2, TRIM9,
UNC79, VSTM2A, VSTM2B
